Organism: Homo sapiens
Source: Harmonizome dataset DISEASES Text-mining Gene-Disease Association Evidence Scores
Set type: disease
Association: gene-disease associations from automated text-mining of biomedical literature
Measurement: association by text-mining

Genes (25):
- AMACR (alpha-methylacyl-CoA racemase)
- PAX2 (paired box 2)
- PAX8 (paired box 8)
- S100A1 (S100 calcium binding protein A1)
- KRT7 (keratin 7)
- PIN4 (peptidylprolyl cis/trans isomerase, NIMA-interacting 4)
- UPK3A (uroplakin 3A)
- KLK3 (kallikrein related peptidase 3)
- CDH16 (cadherin 16)
- ACP3 (acid phosphatase 3)
- KRT5 (keratin 5)
- KRT20 (keratin 20)
- WIPF2 (WAS/WASL interacting protein family member 2)
- SDF4 (stromal cell derived factor 4)
- TFE3 (transcription factor binding to IGHM enhancer 3)
- FSCN1 (fascin actin-bundling protein 1)
- MUC1 (mucin 1, cell surface associated)
- WT1 (WT1 transcription factor)
- GATA3 (GATA binding protein 3)
- MIB1 (MIB E3 ubiquitin protein ligase 1)
- FOLH1 (folate hydrolase 1)
- CDX2 (caudal type homeobox 2)
- CNR1 (cannabinoid receptor 1)
- TP53 (tumor protein p53)
- MME (membrane metalloendopeptidase)

Set: nephrogenic adenoma
